presynapse organization
Sus scrofa, Gene Ontology annotations

A process that is carried out at the cellular level which results in the assembly, arrangement of constituent parts, or disassembly of a presynapse.

Identifier: GO:0099172
Synonyms: presynapse development; presynapse organisation
Parent terms: is a cellular component organization; part of synapse organization
Child terms with annotated genes: terminal button organization (1); presynapse assembly (9); presynaptic cytoskeleton organization (2)
Aspect: biological process
Evidence codes: IEA electronic annotation

Genes annotated directly (1):
- C5AR1 (complement C5a receptor 1): involved in, IEA

Further genes annotated to more specific terms (11):
BSN, CADM1, CAP2, CNTN5, DVL1, LRP4, NLGN1, NLGN3, PCDH17, PTPRD, TLN2
